bile acid nuclear receptor activity
Sus scrofa, Gene Ontology annotations

A nuclear receptor activity regulated by a bile acid binding and modulating the transcription of specific gene sets transcribed by RNA polymerase II.

Identifier: GO:0038186
Parent terms: is a nuclear receptor activity
Aspect: molecular function
Evidence codes: IEA electronic annotation

Genes annotated directly (2):
- NR1H4 (nuclear receptor subfamily 1 group H member 4): enables, IEA
- VDR (vitamin D receptor): enables, IEA
